GO term: NMDA selective glutamate receptor signaling pathway
Species: Macaca mulatta
Database: Gene Ontology annotations
Description: The series of molecular signals initiated by glutamate binding to an NMDA-selective glutamate receptor on the surface of the target cell, followed by the movement of ions through a channel in the receptor complex, and ending with the regulation of a downstream cellular process, e.g. transcription.
Identifier: GO:0098989
Parent terms: is a ionotropic glutamate receptor signaling pathway
Aspect: biological process
Evidence codes: IEA electronic annotation

Genes annotated directly (1):
- NLGN1 (neuroligin 1): involved in, IEA
